# Endothelial Cell Apoptosis

Organism: Homo sapiens
Source: miEAA, TAM Function precursor

microRNAs (2):
- hsa-mir-223
- hsa-mir-19a
